GO term: neutrophil apoptotic process
Species: Macaca mulatta
Database: Gene Ontology annotations
Description: Any apoptotic process in a neutrophil, any of the immature or mature forms of a granular leukocyte that in its mature form has a nucleus with three to five lobes connected by slender threads of chromatin, and cytoplasm containing fine inconspicuous granules and stainable by neutral dyes.
Identifier: GO:0001781
Synonyms: apoptosis of neutrophils; neutrophil programmed cell death by apoptosis; programmed cell death of neutrophils by apoptosis; programmed cell death, neutrophils
Parent terms: is a inflammatory cell apoptotic process; is a myeloid cell apoptotic process; is a leukocyte apoptotic process; part of neutrophil homeostasis
Aspect: biological process
Evidence codes: IEA electronic annotation

Genes annotated directly (1):
- IL6 (interleukin 6): involved in, IEA
